Organism: Rattus norvegicus
Source: Rat Genome Database disease ontology annotations
Evidence codes: ISO sequence orthology

Genes annotated directly (1):
- Slc37a4 (solute carrier family 37 member 4): ISO from CTD; ISO from OMIM; ISO from ClinVar PMID:21629566

Disease: glycogen storage disease Ic
A glycogen storage disease I that has material basis in homozygous or compound heterozygous mutation in the G6PT1 gene (SLC37A4), which encodes glucose-6-phosphate translocase, on chromosome 11q23. G6PT1 is also the site of the defect in glycogen storage disease Ib.
Identifier: DOID:0081331
Synonyms: GSD1C; GSD IC
Parent terms: is a autosomal recessive disease; is a glycogen storage disease I
